Organism: Homo sapiens
Source: Harmonizome dataset Biocarta Pathways
Set type: pathway
Association: protein-pathway associations from curated pathways
Measurement: association by literature curation

Genes (23):
DNAJB1P1, E2F1, HSP90AA1, POLR1A, RB1, MDM2, AKT1, NFKBIB, ABL1, RAC1, PIK3R1, POLR1D, TBX2, UBE2A, POLR1C, HSPA1A, PIK3CA, TWIST1, TP53, POLR1B, MYC, CDKN2A, ATM

Gene list: tumor suppressor arf inhibits ribosomal biogenesis
Link: http://cgap.nci.nih.gov/Pathways/BioCarta/h_arfPathway
